Regulation of Axon Extension (GO:0030516)
Homo sapiens, Enrichr library GO Biological Process 2026

Set type: genes annotated to a Gene Ontology biological process
Resource: http://www.geneontology.org/

Genes (43):
JUP, NRCAM, MAG, CDH2, CTTN, TWF2, VIM, RTN4R, KIAA0319, SHTN1, MAP3K13, CDKL3, GSK3B, MAPT, ZFYVE27, OLFM1, PTPRS, BCL11A, MT3, POU4F2, APOE, GOLGA4, MACF1, L1CAM, ABL1,
RNF6, DNM2, SIN3A, RUFY3, TRIM46, SEMA6D, ISLR2, SEMA6C, SEMA3G, SEMA7A, RTN4, CLASP2, LIMK1, CDKL5, MAP2, DIP2B, SEMA3A, NTN1
